Relations of Homo sapiens TLNRD1 in MSigDB transcription factor motif sets, through Pathway Commons

TLNRD1 has its expression controlled by ATF2; ATF4; CREB1; E4F1; EBF2; GCM1; GTF3A; HIF1A; HNF1A; HSF1; LEF1; LMO2; MAZ; OR5I1; PAX4; POU3F1; REPIN1; SP1; TCF12; TCF3; TFAP4; VDR; ZEB1.